# NONMMUG002264

Organism: Mus musculus
Source: miEAA, NPInter mature

microRNAs (7):
mmu-miR-19a-3p, mmu-miR-19b-3p, mmu-miR-431-5p, mmu-miR-532-5p, mmu-miR-6339, mmu-miR-6341, mmu-miR-6386
